CGS 21680
Homo sapiens, Probes & Drugs

Targets (5):
- ADORA2B (adenosine A2b receptor): agonist; biochemical pActivity 5.0; cellular pActivity 7.4
- ADORA1 (adenosine A1 receptor): agonist; biochemical pActivity 6.1; cellular pActivity 6.42
- ADORA2A (adenosine A2a receptor): agonist; biochemical pActivity 7.75; cellular pActivity 7.56
- KDM4E (lysine demethylase 4E): biochemical pActivity 4.55
- ADORA3 (adenosine A3 receptor): agonist; biochemical pActivity 6.6; cellular pActivity 6.42
